# GO0033160 positive regulation of protein import into nucleus translocation

Organism: Mus musculus
Source: miEAA, miRWalk GO mature

microRNAs (13):
mmu-mir-132 mmu-miR-132-3p mmu-miR-142a-3p mmu-miR-146a-5p mmu-miR-15a-5p mmu-miR-17-5p mmu-miR-1a-3p mmu-miR-223-3p mmu-miR-26a-5p mmu-miR-34b-5p mmu-miR-362-5p mmu-miR-375-3p mmu-miR-425-5p
